TAL2 (TAL bHLH transcription factor 2)
Homo sapiens, ChEA3 tissue library, endocrine glands

Content: genes co-expressed with the factor in samples of this tissue

Co-expressed genes (300):
PARP1, TSSK5P, SLC25A36P1, GNRHR2P1, AC017079.3, RP1-149A16.16, CAPN2, RP11-27I1.6, MAGEB17, KREMEN2, CTD-2105E13.6, LL0XNC01-240C2.1, RP3-393E18.3, DPY19L2P5, NUCLEOLIN, SETP12, RPL39P36, SIGLEC5, RP11-651K21.1, RLN1, CTD-3105H18.4, FABP5, CYP1A1, AC026369.1, SLC4A2,
AC009238.8, CHGA, PSMD2, RP5-1142J19.2, RP5-882O7.1, SETP14, MAGEE1, RALB, PCNPP1, ENC1, CTPS1, AC110602.1, ARHGEF37, ACTN4, PLA2G3, EIF4E1B, AKAIN1, TRIM43CP, HSFX1, CRIM1, MARCHF4, RCAN1, ACTR2, SCRT2, ANKRD52,
HTR1F, CACNG7, CTC-559E9.9, RP11-216L13.21, SMC1A, DEFB4B, CDSN, RP11-1021O19.2, AC010731.4, RAB19, ACTL6B, RP13-279N23.2, S100A11, FBXO2, CTC-281F24.5, RP13-347D8.7, PTMS, PAX9, TEAD2, CADM4, CDK5R2, RP5-860F19.8, ATP1A3, FAM209B, RP11-73M18.2,
ALCAM, RP11-314N2.2, RPS15AP36, SPAG1, HNRNPA2B1, SLC6A17, RP11-723C11.2, DSG2, IPMK, DIRAS1, DUSP5P1, OR10Y1P, C11orf91, TSHB, ROR1, CISD1, RP11-554D14.4, ETS2, RP11-752G15.4, CEMIP2, TOMM40L, FILIP1L, RPL31P57, ZBED10P, CXCL12,
MCIDAS, EFNB3, CFB, RP11-603B24.2, CLLU1-AS1, PAK2, EEF1A2, HSP90AA1, FABP5P7, LACC1, MAFB, CCK, RP11-144G6.13, AC024937.2, TMTC1, SH3KBP1, FOXO3B, PVALB, FAM27B, PDIA3P2, SEMA7A, ATP1B1, LRRFIP1, MMP9, RAB11FIP5,
MCC, GAD1, RAB6D, RP11-187C18.3, FOXL2, DNMBP, RP11-730A19.9, LRRC61, HNRNPAB, OR1F1, CAB39P1, EIF4G1, SAMD14, RP11-395L14.13, ZIC3, GREM2, KCNJ16, RP11-1223D19.5, RNF213, AP001425.14, TNFSF10, FAM107B, TIGD3, SOCS2, PABPC1L2B,
CA10, EDN2, TSPY5P, LHFPL4, AC073415.2, HNRNPD, RP11-357K9.2, SNAP25, NPPB, LYPD6B, RP11-12D24.6, TNIP1, TIGD4, CH17-140K24.5, PRKCG, GBP3, ESRRG, ZNF664, PTHLH, HMGCLL1, DAXX, PSMD3, SPEM2, DHFRP1, AC126544.4,
BX842568.1, RPL36P4, CTD-2135J3.4, MT-ND5, SPDYE17, SLC25A5, GPR162, INA, AP000322.53, CH507-396I9.3, EZR, SCAMP5, GNB1, LGI2, PTGS1, WNT5B, ISYNA1, PRB4, DSC2, RP11-573D15.1, TAF15, ABCC4, PAX1, SNX18P7, PDE11A,
TCN1, ALG1L12P, SCRT1, ASIC1, BNIP3P11, HTR7, HSPB8, NMNAT2, AC129492.1, AL022345.10, BP-2171C21.4, TEX14BP, UNC13A, MYO1B, NR2F2, SMKR1, MACIR, GLTPD2, POPDC2, FAM171A1, BMP5, GATA3, ARL6, BCAR1, MICALL1,
AC112229.1, SLC4A3, AC079325.6, AL034550.1, AC005363.9, ITGB6, AC114776.1, MTND4P9, RAB17, PTDSS1, EPOP, AP2M1, RP11-40F6.1, HSD17B1P1, RP11-290I21.2, OR56B4, CANT1, HCG4P3, SYNGR3, PPM1G, NCKIPSD, MYO5A, RELL2, IGLV11-55, C12orf75,
F12, UBE2FP1, CDC50A, LRRC3C, ARF3, HNRNPM, Z69890.1, PTPRN, UBE2U, RAB15, CCDC92B, MINK1, H4C10P, UPK3BP1, CD40, AC007881.4, TRIM14, TGM2, SERINC2, RP11-1212A22.8, ITGB1P1, RP11-811I15.1, GADD45A, KIF26B, SLCO4A1,
SIX1, KIAA1549L, CRIPTOP7, IGLON5, ZNF488, AC006987.4, SV2A, KIF13B, YWHAE, PROKR2, KIF3B, SMCO2, VN1R107P, RP11-381E24.1, FMN2, CHRNA4, LZTS1, VMO1, ENO1, LYNX1, SYK, ADAM9, ITGA6, PABPC1P9, C11orf16
